# ZNF385A

Organism: Homo sapiens
Source: miEAA, NPInter mature

microRNAs (31):
- hsa-miR-129-2-3p
- hsa-miR-128-3p
- hsa-miR-4271
- hsa-miR-3188
- hsa-miR-2276-3p
- hsa-miR-4328
- hsa-miR-1269a
- hsa-miR-19a-3p
- hsa-miR-548v
- hsa-miR-19b-1-5p
- hsa-miR-608
- hsa-miR-27a-3p
- hsa-miR-3681-3p
- hsa-miR-663a
- hsa-miR-3141
- hsa-miR-26a-1-3p
- hsa-miR-541-3p
- hsa-miR-216a-3p
- hsa-miR-19b-2-5p
- hsa-miR-3179
- hsa-miR-137-3p
- hsa-miR-1908-5p
- hsa-miR-450a-5p
- hsa-miR-1307-3p
- hsa-miR-145-3p
- hsa-miR-149-3p
- hsa-miR-27b-3p
- hsa-miR-654-3p
- hsa-miR-1178-3p
- hsa-miR-939-5p
- hsa-miR-432-3p
